Factor: ZNF189 (zinc finger protein 189)
Species: Homo sapiens
Database: ChIP-Atlas target genes
Method: ChIP-seq peaks within 1 kb of the transcription start site, averaged over public experiments; at most 1,000 genes are listed

Genes ranked by mean peak score (1000):
PER2, ANKRD13C, GHITM, PTPRCAP, MICALL1, PBLD, HNRNPH3, SETD1A, EFEMP2, TRMT61B, DHRS13, BHLHE40, DNAJC14, CDC42BPA, PLEKHG2, CREM, ANK1, PRIM1, SLC25A53, SCYL3, AP3B1, PHRF1, PPM1B, CDK19, PDZD2,
AGBL3, GTF2H2C, GTF2H2, NXPE3, INTS12, GSTCD, MATR3, SLC35F1, GTF2H2C_2, TP53RK, VLDLR, USP9X, HIVEP3, CNOT6, SCD, INTS2, ROPN1L, GOPC, DLGAP4, TNFRSF10B, HDAC5, LCORL, HEMK2, MRPL48, SLC35E2B,
RBM27, CCDC171, METTL1, EEF1AKMT3, BCKDHB, GALK1, ITSN1, CRYZL1, DISC1, P3H1, PEX39, RARG, AKR1B1, MYO18A, NCOR1, TAMM41, KCNAB2, PPP1R12A, GPR37, RPS6KL1, DENND4A, GLI3, PPM1H, CCDC61, SEMA7A,
SEL1L, COPS3, TTC39A, DPP8, NCKIPSD, CSTF3, NUDT9, RRAGC, LTN1, CCNO, ZNF391, EOLA1, MTX2, TM9SF1, ADAM22, SPNS1, SMPDL3A, PPP6R1, ZZZ3, VKORC1, PDE4D, RBMS3, DDTL, DDT, SIRPA,
CEBPZ, JAG1, PPA1, RLN1, RLN2, KANK3, PTPN4, MRPS26, PRMT2, FBRS, RPL9, LIAS, NPRL2, CYB561D2, WDR5B, CSK, MTERF1, LSR, MXD3, TXNDC16, GPR137C, ALKBH5, METTL13, DNAAF8, ANKS3,
HIVEP2, ELF1, SGO1, DEPDC1B, GPR39, KBTBD7, CDC42EP4, SNAPC3, PARP14, RITA1, NFATC3, DDX54, TPR, ODR4, SMPD4, MZT2B, LNPEP, YJU2B, TCP1, MRPL18, KCNA1, RSAD1, HLCS, CDK16, CLTB,
CYSTM1, ADGRA2, TOMM6, VCF2, SLC26A2, TES, FANCA, FKBP5, RIF1, WBP4, OLIG2, KDM3A, SRRT, NPY4R, HEXB, SGTA, IPO8, GOLPH3L, ATP2B4, BMS1, SAMD4B, EID2B, TOM1L2, DRC3, ZFPL1,
CDCA5, RAP2A, TXNL4B, DHX38, RBM26, ANKHD1-EIF4EBP3, ANKHD1, SAXO1, RRAGA, MARK2, ZNF354A, SEC22B, MYDGF, KNTC1, GTF2B, PICK1, ACCS, SAYSD1, CNNM2, MNT, NUDT15, WDR62, THAP8, NEK4, AMD1,
RPS19, FLYWCH1, SMN2, SMN1, MGARP, JARID2, FUBP1, DNAJB4, ITFG2, FUS, RPEL1, ZNF184, MRPL36, NOLC1, SCARF2, RTCB, RCBTB1, MRPL42, DNAJC16, TRIM11, KIF16B, GSTT2B, GSTT2, CHD3, PXMP4,
TOE1, MUTYH, SPATA1, GNG5, S100A11, VAPA, PROSER3, TPD52L1, CAPNS1, TSN, ZNF543, ZNF790, TTLL7, SLC25A28, CLCN3, GFER, APC, SERINC5, NEK3, SPRY2, CUTC, COX15, RAC3, MARCHF8, MAP2K7,
PRMT3, WDR4, CENPF, COMMD2, SENP8, MYO9A, CHRNA9, SKIC2, NELFE, RPGRIP1L, LZTR1, FTO, TMTC3, CEP290, RNF40, CFAP119, HNRNPF, FAM171B, DDX46, LRRCC1, PTTG1IP, SETMAR, CHSY1, RBM47, NBR1,
CRHR1, WNK1, JUND, DNAJB1, ANTXR2, MAGOHB, DERA, NBN, GIPC1, ADORA2A, HOXC5, GARIN5A, EMC10, SKA1, SAC3D1, NFIA, LOC112694756, MCC, BIRC6, AKT3, TRAPPC6A, BLOC1S3, KAZALD1, REXO5, MOSMO,
ERI2, RARA, ZNF668, ZNF646, SLC35E2A, ZNF451, ZNF226, RNF215, TBC1D15, NBL1, SPAG9, SLC61A1, ACO1, C10orf105, AGK, NUDCD1, SLC12A7, MACIR, KCNS3, WASHC3, ERLIN1, LUC7L2, DTWD2, COL15A1, ACAP2,
CERS1, MEF2D, CLSTN1, HDAC2, SSBP1, ZNF500, NDUFS6, CTNND1, ATF1, SYT4, WDR11, ARHGEF16, FDXR, ENAH, GNAI3, TRMT5, SLC38A6, SKP2, LMBRD2, PACC1, TMEM121B, CYP2J2, PARD6B, SERTAD1, RMI1,
HNRNPK, RPS27A, CLHC1, AFF4, ATIC, ZNF341, CEP120, BEND3, LARP4, DEPDC1, ADAMTS20, MYC, EPC1, CARHSP1, ZNF250, HOMER1, OSBPL9, REXO4, CRIP3, GTF2F2, BRCA1, ZNF14, DHRS3, CPT2, BTG1,
USF2, PDE6D, COPS7B, ITGB1, ZSWIM7, TTC19, EBAG9, B3GALNT2, MARCHF4, TMIGD2, ASNS, GRPEL2, HHIPL1, COASY, HACL1, BTD, CPLX2, TSSC4, KLHL27, XPO5, POLH, PIGC, ASH1L, CCDC120, FER,
SRFBP1, GEMIN5, CABLES2, UBE2A, RPL7, RDH10, NUP155, RILP, CNTNAP1, CCR10, SLC9D1, DCUN1D2, DEGS2, GPR157, ATF7IP, SCAND3, SERINC3, PANX1, CDC7, ATP6V1F, CUTA, PIK3R2, SCAF11, RAB4B, DNAJB12,
NUF2, HERC3, PIGV, ZMYND8, TEAD1, YEATS4, HMGCR, CD2BP2, ADCK2, H3C13, H2BC18, PTGER4, MAP3K5, ERAL1, DNAH7, CCDC88B, DCAF12, ARHGEF39, PURA, ABL1, FANCI, CREB5, CH25H, DGCR8, DCXR,
RMND5B, ATP2C1, CDKL3, AURKAIP1, SPRYD7, PPP4R3B, IPO4, WDR36, PPARGC1A, TBC1D30, GNS, TTC4, MTPAP, CHD8, C1orf74, TIPRL, RABGAP1L, LHFPL6, PSMC4, AAAS, DHRS7B, SYCE3, PSMD8, BTG2, BRWD1,
NKX2-5, CSPP1, PABIR1, POLR2J3, SEC24D, PGM2L1, TRPM7, TMEM17, PCSK2, SPPL2A, CREB3L2, PPP1R11, DNMT1, RAP1A, TRAF6, RAG1, PPIP5K2, GIN1, ULK4, FBXO22, NRSN2, WDR77, ATP5PB, CTXN2, CALCB,
MTO1, CASP7, HNRNPM, SELENOH, MTIF2, GTPBP3, HMGN3, SCO1, RMND1, DCPH1, ADPRM, MED23, ATP8B3, ZFP64, POLR3GL, GGN, ANKRD34A, TBCC, BICRAL, SEZ6L2, HIF3A, ASPHD1, MTG1, SVIP, POLR3G,
MBLAC2, ING3, BIRC2, RNF19A, DCLRE1C, TOMM34, ALOX5, TCAF1, ZNF527, SSH2, POLR3B, ANKRD36B, BRI3BP, GLIPR1L1, NEK2, TBCK, AIMP1, ABCC5, CFAP206, FBLN2, ERBB3, APH1A, HDAC10, MYCBP2, PPOX,
ERO1B, GUCY1A1, TMEM192, TUBA1C, ITGB3BP, EFCAB7, ARHGAP18, MANBA, PPFIBP1, ESRP2, MCM3, PSAP, SGK3, POLD1, INAFM2, TBC1D4, SMG7, NTRK3, IMMT, SELL, PLEKHA7, ZKSCAN2, VDAC1, TTC1, TIA1,
ITPKC, COQ8B, ATP5MF-PTCD1, ATP5MF, RALA, TNFRSF21, LINGO1, CDC14A, PARP1, PHF23, DECR2, AJUBA, RGCC, COL21A1, TEX9, RFX7, IFNAR1, TIMM17A, RIOK1, HLA-DPA1, CAGE1, SPATS2, TAPBP, RBMXL1, KYAT3,
ASPH, PRPF18, KIAA1586, GPATCH4, ALDOA, TMEM250, LMNB1, WDHD1, SOCS4, LAMB1, GLYATL1, ANKRD10, FAF1, ALOXE3, FAM234A, SEPTIN9, AFG1L, SLC39A1, DCAF8, CREB3L4, PAXBP1, IRX3, RGL2, SACK1B, DBI,
C2orf76, CCDC107, H4C3, BRF2, SPINDOC, GMNN, RRN3, IGSF11, SENP1, PFKM, ZBTB5, FKBP1A, RAI14, PITHD1, TINF2, HK2, ASXL3, PKIG, SMIM26, ANKRD42, ALG1L1P, SMAD3, ARID2, PLEKHF1, ITGB5,
ESYT2, TUBB2B, DONSON, MED11, SF3A3, NDFIP2, ARB2A, MOB4, CUEDC2, RBM22, HEBP2, KIAA1217, CCNL2, PRKCSH, MAD2L1BP, GTPBP2, ODAD3, EED, GANAB, FUNDC2, TEFM, GM2A, UBIAD1, AGA, PRSS35,
BBLN, SH3BGR, LCA5L, VPS26C, TRMT1, SH2D3C, DMTN, AKR1A1, ALG14, IBTK, STIP1, PARP9, DTX3L, ACBD5, SLCO4C1, CUL5, UBE3D, SP3, PGK1, XKR8, TAOK1, VCF1, MTNAP1, DAGLB, SLC33A1,
SH2D5, HNRNPL, KIF2A, DHPS, ACP3, DHRS4, SDF4, RNF149, ENO2, ULBP1, ZBTB45, TTC6, FOXA1, AHNAK, RPS4X, IPO11, COA3, CNTD1, CUL9, ATXN7L1, RPL13A, UBR2, ETFBKMT, DPY19L3, ZNF789,
FLNB, VTA1, NMBR, THUMPD3, PRKRA, PJVK, FOS, ATXN1, ZNF233, SCNM1, NCK1, LYSMD1, ATP5F1E, ZBED3, WDR55, SMARCA5, PIGF, CRKL, CRIPT, TRIM13, DHTKD1, NME1-NME2, NME1, EXOSC8, ERLIN2,
ALG5, CENPN, REX1BD, NDUFS7, MAPK8IP3, ING2, SMG1, BCL10, RPS29, MRPL38, DNASE1L1, GFM1, BNIP1, ICE1, PLAA, IFT74, COQ10B, ZNF302, NELFCD, MCCC2, C10orf53, PLEKHB2, MPND, MEIG1, DDX19A,
SF3A2, PLEKHJ1, SRRM1, HNRNPA0, GOSR1, CRYM, CFAP298-TCP10L, CFAP298, ODAD1, IL1RAP, STX18, PCNX2, ELOC, AK5, CIAO3, MRPS33, KLHL20, VPS33A, SMNDC1, NR1H3, ACP2, ZNF571, ZNF540, RXRA, RSPH3,
RMP64, ZNF596, ZNF282, TBL2, OSTF1, NMRK1, ZNG1E, ZNG1C, PRKAR1A, GNG11, HSPB6, ERCC3, DYNC2H1, BLOC1S1, TRIM56, BORCS7, RANGAP1, SIRT6, KAT7, ANKRD24, ANKRD36C, NFYC, PRPSAP2, RPP38, PHLDB3,
ZNF287, ZC3H13, PARPBP, NUP37, CDH24, POLR1D, PIP4P2, LSMEM1, PCNT, C21orf58, ERICH2, COA6, OSGEPL1, MAD1L1, EXD2, EPRS1, ZNG1B, CBFA2T2, RASSF4, STIL, CDC34, CAMKK1, KIF23, USP30, PEF1,
TXNDC11, PSD3, RUFY4, ZNF221, MDM2, SEPHS2, DIMT1, TMEM131, ZNF281, MMGT1, DDX59, CNN3, SMARCE1, SLC50A1, LIN37, TRIM37, MANBAL, CEP57L1, MRPS30, ZNF700, DLX1, DCTD, TSNAX, CYRIB, BCL2L13,
BPTF, SDF2L1, LRRC57, HAUS2, MRE11, BAHD1, ANKRD49, PAPOLA, IMPDH1, CDKN2A, CPNE8, ZFYVE16, LRCH4, FBXO24, TAP1, PSMB9, CTH, CDH23, SPATA4, ZNF607, OTULIN, CPOX, KDM5A, CCDC77, TM2D3,
MMACHC, CCL4L2, CCL4, CCDC163, VPS13A, GRM8, PNPLA6, CCT8, ARL17B, ARL17A, SSX2IP, COXFA4, FBXW8, DNAJC10, ACSS2, ZNF334, YAP1, SP110, KCNJ2, TRAF7, NCOA7, MEIS2, THUMPD2, RAB36, NAGK,
STAT3, CETN3, SOD2, NRP1, EHBP1, ACAT2, SLC25A38, GBA1, SLC10A7, ELP3, UGGT2, KICS2, HEY1, WHR1, DXO, C2orf69, ALKBH2, PIM1, PARP2, EPX, COQ3, LAMP1, INCENP, SZT2, MED8,
EEF1A1, POFUT3, PKN1, POU2F1, CLUH, ACADVL, S100A4, SLC39A6, MTCH2, ENDOV, CISD1, CBR1, NAE1, MAP3K7, JTB, HMGN1, ZSCAN31, SDCCAG8, CEP170, ZNG1F, WDR6, KMT2B, ZNG1A, SRSF4, SIRT1,
RASA1, MARVELD1, VMAC, RDM1, PRKAB2, NDUFA11, CHD1L, SPEF2, MRTFA, CASC3, HEATR3, DZIP3, ANKRD36, SLC39A10, MACF1, CARD8, BPHL, DLG3, MRPS16, TIPIN, PTPN3, OTUD3, IFI27L2, RPS10-NUDT3, RPS10
